# regulation of timing of cell differentiation (GO:0048505)

Organism: Drosophila melanogaster
Source: FlyEnrichr library GO Biological Process GeneRIF Predicted zscore
Set type: genes predicted for the term from their co-expression with genes already linked to it

Genes (72):
- CtBP (C-terminal Binding Protein)
- Polr2A (RNA polymerase II subunit A)
- Rok (Rho kinase)
- Gug (Grunge)
- wts (warts)
- Kdm5 (Lysine demethylase 5)
- Psi (P-element somatic inhibitor)
- S (Star)
- enok (enoki mushroom)
- Mrtf (Myocardin-related transcription factor)
- pod1 (pod1 coronin)
- Mi-2 (Mi-2)
- osa (osa)
- chm (chameau)
- Ptp10D (Protein tyrosine phosphatase 10D)
- Capr (Caprin)
- H (Hairless)
- N (Notch)
- stx (stuxnet)
- psq (pipsqueak)
- Ubr3 (Ubr3 ubiquitin ligase)
- east (enhanced adult sensory threshold)
- brat (brain tumor)
- pon (partner of numb)
- hang (hangover)
- slpr (slipper)
- mahe (maheshvara)
- fs(1)h (female sterile (1) homeotic)
- Tollo (tollo)
- Jarid2 (Jumonji, AT rich interactive domain 2)
- Nup153 (Nucleoporin 153kD)
- zld (zelda)
- skd (skuld)
- Tlk (Tousled-like kinase)
- Set8 (SET domain containing 8)
- spen (split ends)
- nito (spenito)
- Crtc (CREB-regulated transcription coactivator)
- jing (jing)
- jub (Ajuba LIM protein)
- da (daughterless)
- Ino80 (INO80 complex subunit)
- rin (rasputin)
- Wnt5 (Wnt oncogene analog 5)
- Sirt1 (Sirtuin 1)
- pzg (putzig)
- mask (multiple ankyrin repeats single KH domain)
- Cenp-C (Centromeric protein-C)
- Chd1 (Chromodomain-helicase-DNA-binding protein 1)
- Sec16 (Secretory 16)
- ttk (tramtrack)
- Pcl (Polycomblike)
- ADD1 (ADD domain-containing protein 1)
- ovo (ovo)
- rictor (rapamycin-insensitive companion of Tor)
- mnb (minibrain)
- JIL-1 (JIL-1 kinase)
- jumu (jumeau)
- Taf4 (TBP-associated factor 4)
- rno (rhinoceros)
- ed (echinoid)
- PDZ-GEF (PDZ domain-containing guanine nucleotide exchange factor)
- DCP2 (Decapping protein 2)
- nej (nejire)
- shg (shotgun)
- E(bx) (Enhancer of bithorax)
- Nup358 (Nucleoporin 358kD)
- wde (windei)
- hop (hopscotch)
- chif (chiffon)
- kis (kismet)
- dx (deltex)
